Gene group: E2f transcription factors (E2FTF)
Species: Drosophila melanogaster
Database: FlyBase gene groups
Identifier: FBgg0000792
Parent terms: subgroup of Transcription factors (TFS)

Members (3):
- Dp (DP transcription factor)
- E2f1 (E2F transcription factor 1)
- E2f2 (E2F transcription factor 2)
